Organism: Mus musculus (genes given as human orthologs)
Source: Harmonizome dataset Allen Brain Atlas Adult Mouse Brain Tissue Gene Expression Profiles
Set type: tissue
Association: gene-tissue associations by differential expression of gene across tissues
Measurement: gene expression by in situ hybridization

High expression (40):
TIPRL HCRT PMCH PCDHB3 SPATA9 RBM6 JAG1 C1orf174 GARRE1 VASH2 GALNT5 VMO1 OXNAD1 FEZF1 ZSCAN10 LMO1 OR10V1 SHD GPR62 KRT31 TFAP2E RABGAP1L IFI44L APLN LHFPL4
NR5A1 EPS8L1 WNT3A EHF WFDC5 CLDND2 PDIA2 CWC15 SQSTM1 SET ATXN10 L3MBTL1 AQP2 AMACR LGALS2

Low expression (125):
- GMPPB (GDP-mannose pyrophosphorylase B)
- CEL (carboxyl ester lipase)
- NUP133 (nucleoporin 133)
- LY6G5C (lymphocyte antigen 6 family member G5C)
- ZFP2 (ZFP2 zinc finger protein)
- GNG13 (G protein subunit gamma 13)
- LEP (leptin)
- SPOPL (speckle type BTB/POZ protein like)
- RNF20 (ring finger protein 20)
- SH2D4A (SH2 domain containing 4A)
- NMRK2 (nicotinamide riboside kinase 2)
- LOC100129924
- RAD51C (RAD51 paralog C)
- PTBP3 (polypyrimidine tract binding protein 3)
- GRAMD2A (GRAM domain containing 2A)
- ABCG8 (ATP binding cassette subfamily G member 8)
- COBLL1 (cordon-bleu WH2 repeat protein like 1)
- CCDC175 (coiled-coil domain containing 175)
- EGLN3 (egl-9 family hypoxia inducible factor 3)
- TERF2 (telomeric repeat binding factor 2)
- ACADM (acyl-CoA dehydrogenase medium chain)
- MAGEB5 (MAGE family member B5)
- GRIK4 (glutamate ionotropic receptor kainate type subunit 4)
- NUDT22 (nudix hydrolase 22)
- IFNK (interferon kappa)
- PCDHA2 (protocadherin alpha 2)
- FXYD3 (FXYD domain containing ion transport regulator 3)
- RNF41 (ring finger protein 41)
- TSPYL5 (TSPY like 5)
- IL5RA (interleukin 5 receptor subunit alpha)
- CTLA4 (cytotoxic T-lymphocyte associated protein 4)
- TATDN3 (TatD DNase domain containing 3)
- TMEM256 (transmembrane protein 256)
- EXOC5 (exocyst complex component 5)
- TBC1D8B (TBC1 domain family member 8B)
- RHOH (ras homolog family member H)
- PCGF5 (polycomb group ring finger 5)
- SPPL2C (signal peptide peptidase like 2C)
- RIMS4 (regulating synaptic membrane exocytosis 4)
- TG (thyroglobulin)
- COL4A6 (collagen type IV alpha 6 chain)
- LOC100132146
- NDC80 (NDC80 kinetochore complex component)
- MSL1 (MSL complex subunit 1)
- CXCR5 (C-X-C motif chemokine receptor 5)
- NRN1L (neuritin 1 like)
- SMOC2 (SPARC related modular calcium binding 2)
- TRIM8 (tripartite motif containing 8)
- DOCK5 (dedicator of cytokinesis 5)
- ZNF473 (zinc finger protein 473)
- UBTD2 (ubiquitin domain containing 2)
- HOXD13 (homeobox D13)
- CD207 (CD207 molecule)
- SLC6A14 (solute carrier family 6 member 14)
- UMODL1 (uromodulin like 1)
- VRK1 (VRK serine/threonine kinase 1)
- ZSCAN30 (zinc finger and SCAN domain containing 30)
- AMBP (alpha-1-microglobulin/bikunin precursor)
- FOXA3 (forkhead box A3)
- GIPC2 (GIPC PDZ domain containing family member 2)
- HILPDA (hypoxia inducible lipid droplet associated)
- APOL2 (apolipoprotein L2)
- DNASE1L1 (deoxyribonuclease 1 like 1)
- CIMAP1A (ciliary microtubule associated protein 1A)
- OSTN (osteocrin)
- PHF7 (PHD finger protein 7)
- PPP1R3D (protein phosphatase 1 regulatory subunit 3D)
- DHPS (deoxyhypusine synthase)
- UPK1A (uroplakin 1A)
- JADE3 (jade family PHD finger 3)
- KCNG1 (potassium voltage-gated channel modifier subfamily G member 1)
- VPS36 (vacuolar protein sorting 36 homolog)
- SPACA9 (sperm acrosome associated 9)
- HSCB (HscB mitochondrial iron-sulfur cluster cochaperone)
- CCR8 (C-C motif chemokine receptor 8)
- OR10J5 (olfactory receptor family 10 subfamily J member 5)
- RAB34 (RAB34, member RAS oncogene family)
- CEP72 (centrosomal protein 72)
- STARD8 (StAR related lipid transfer domain containing 8)
- CMTM2 (CKLF like MARVEL transmembrane domain containing 2)
- FCER1A (Fc epsilon receptor Ia)
- POLL (DNA polymerase lambda)
- CEP128 (centrosomal protein 128)
- ANKEF1 (ankyrin repeat and EF-hand domain containing 1)
- C12orf42 (chromosome 12 open reading frame 42)
- FPGT (fucose-1-phosphate guanylyltransferase)
- HPGD (15-hydroxyprostaglandin dehydrogenase)
- PRORP (protein only RNase P catalytic subunit)
- GML (glycosylphosphatidylinositol anchored molecule like)
- PCDHGB1 (protocadherin gamma subfamily B, 1)
- STK3 (serine/threonine kinase 3)
- SELENOI (selenoprotein I)
- TMBIM4 (transmembrane BAX inhibitor motif containing 4)
- MBD2 (methyl-CpG binding domain protein 2)
- METTL4 (methyltransferase 4, N6-adenosine)
- DPPA2 (developmental pluripotency associated 2)
- RNASE11 (ribonuclease A family member 11 (inactive))
- LRRC8B (leucine rich repeat containing 8 VRAC subunit B)
- RMDN3 (regulator of microtubule dynamics 3)
- MED22 (mediator complex subunit 22)
- ZNF652 (zinc finger protein 652)
- DHX35 (DEAH-box helicase 35)
- IPO11 (importin 11)
- OMD (osteomodulin)
- CCL3L3 (C-C motif chemokine ligand 3 like 3)
- GIPR (gastric inhibitory polypeptide receptor)
- AFF1 (ALF transcription elongation factor 1)
- GTF2A1 (general transcription factor IIA subunit 1)
- PTK7 (protein tyrosine kinase 7 (inactive))
- RB1CC1 (RB1 inducible coiled-coil 1)
- CACTIN (cactin, spliceosome C complex subunit)
- MXD1 (MAX dimerization protein 1)
- C18orf54 (chromosome 18 open reading frame 54)
- MCM6 (minichromosome maintenance complex component 6)
- ZNF567 (zinc finger protein 567)
- C11orf97 (chromosome 11 open reading frame 97)
- DUSP13B (dual specificity phosphatase 13B)
- AP4E1 (adaptor related protein complex 4 subunit epsilon 1)
- BIN3 (bridging integrator 3)
- HPS4 (HPS4 biogenesis of lysosomal organelles complex 3 subunit 2)
- CEP126 (centrosomal protein 126)
- CCDC121 (coiled-coil domain containing 121)
- FOXRED2 (FAD dependent oxidoreductase domain containing 2)
- AHDC1 (AT-hook DNA binding motif containing 1)
- SCRT2 (scratch family transcriptional repressor 2)

Gene set: Hypothalamic lateral zone
